Gene list: centromeric sister chromatid cohesion
Species: Homo sapiens
Database: Harmonizome dataset GO Biological Process Annotations 2025
Description: The cell cycle process in which the sister chromatids of a replicated chromosome are joined along the length of the centromeric region of the chromosome. (Gene Ontology, GO_0070601)
Link: http://amigo.geneontology.org/amigo/term/GO:0070601
Set type: biological process
Association: gene-biological process associations from curated gene annotations
Measurement: association by literature curation

Genes (8):
- NAA50 (N-alpha-acetyltransferase 50, NatE catalytic subunit)
- MEIKIN (meiotic kinetochore factor)
- PPP2R1B (protein phosphatase 2 scaffold subunit Abeta)
- BUB1B (BUB1 mitotic checkpoint serine/threonine kinase B)
- BUB1 (BUB1 mitotic checkpoint serine/threonine kinase)
- BOD1 (biorientation of chromosomes in cell division 1)
- SGO1 (shugoshin 1)
- PPP2R1A (protein phosphatase 2 scaffold subunit Aalpha)
